# basal lamina

Organism: Caenorhabditis elegans
Source: WormEnrichr library Anatomy GeneRIF
Set type: genes linked to the term through PubMed papers that mention both

Genes (35):
mig-38, unc-112, lin-39, aex-3, daf-16, ost-1, him-4, mab-5, ina-1, dpy-18, rab-3, lam-3, fbl-1, spon-1, mig-15, nid-1, vab-10, egl-5, unc-52, fos-1, daf-18, ten-1, pat-4, unc-40, cdc-42,
mig-10, emb-9, gdi-1, mig-17, egl-43, unc-60, hlh-2, gar-3, nck-1, pxn-2
